Gene set: tubg1
Species: Homo sapiens
Database: Harmonizome dataset GeneRIF Biological Term Annotations
Description: tubulin, gamma 1. This gene encodes a member of the tubulin superfamily. The encoded protein localizes to the centrosome where it binds to microtubules as part of a complex referred to as the gamma-tubulin ring complex. The protein mediates microtubule nucleation and is required for microtubule formation and progression of the cell cycle. A pseudogene of this gene is found on chromosome 7. [provided by RefSeq, Jan 2009] (NCBI Entrez Gene Database, 7283)
Set type: biological term
Association: gene-biological term associations from literature-supported statements describing functions of genes
Measurement: association by literature curation

Genes (2):
- TUBG1 (tubulin gamma 1)
- TUBG2 (tubulin gamma 2)
